Organism: Gallus gallus
Source: Gene Ontology annotations
Aspect: biological process
Evidence codes: IBA biological aspect of ancestor; IEA electronic annotation; ISS sequence or structural similarity

Genes annotated directly (5):
- RFNG (RFNG O-fucosylpeptide 3-beta-N-acetylglucosaminyltransferase): involved in, IEA
- LHX1 (LIM homeobox 1): involved in, ISS
- SHH (sonic hedgehog): involved in, IEA
- LFNG (LFNG O-fucosylpeptide 3-beta-N-acetylglucosaminyltransferase): involved in, IEA
- ZIC1 (Zic family member 1): involved in, IEA; ISS

Genes annotated directly: involved in, IBA (9):
- ACVR2A (activin A receptor type 2A)
- ACVR2B (activin A receptor type 2B)
- APC (APC, WNT signaling pathway regulator)
- APC2 (APC2, WNT signaling pathway regulator)
- CRAMP1 (cramped chromatin regulator homolog 1)
- OSR1 (odd-skipped related transciption factor 1)
- OSR2 (odd-skipped related transciption factor 2)
- SMO (smoothened, frizzled class receptor)
- TBX5 (T-box 5)

Further genes annotated to more specific terms (148):
ISL1, TASOR, FGF8, DVL1, DAW1, ZIC3, HOXB7, LEFTY1, ERBB4, MEIS1, LOC121107539, DNAAF1, NOTCH1, BMPR1B, ENKUR, BMPR1A, RIPPLY1, ASCL1, HOXB4, PIERCE1, CHRD, FN1, HES1, SFRP1, HOXC9,
LOC107051857, TBX18, HESC, ATP6AP2, RCJMB04_12m8, NPHP3, TDRD1, TBX3, CELSR2, TBX20, RELN, TAF10, TBXT, CFC1, SOX2, PTCH1, IHH, HOXB6, MESP1, HOXA7, CDX2, DLL1, CDX1, HAND2, SIX3,
A0A8V0XME4, NOG2, CCDC39, BHLHE41, OFD1, LRRIQ1, WNT11, TCAP, MESP2, DLL4, CCDC103, CCDC40, TLL2, FOXB1, NEK8, HES5B, IRX1, A0A8V1A7R6, BHLHE40, BMP4, COBL, HOXD4, GREM1, NOTCH2, ATVR1,
HOXA4, HOXD9, HEYL, A0A8V0XX09, PPP2R3A, CFAP45, ASB2, LDB1, FOXN4, SMAD6, WNT7B, SEMA3C, TDRKH, FOXJ1, PRICKLE1, LRP2, TDRD5, HOXB3, ALDH1A2, C1QA, AIDA, RIPPLY3, NOG, MTF2, LRRC6,
WNT1, PCSK5, MEIS2, TGFB2, TSKU, CER1, HOXA9, HOXA3, LOC693258, PLD6, CDX4A, HHEX, RIPPLY2, SMAD2, HIPK2, LOC769000, TIGD5, KRIT1, A0A8V0XTP1, HOXD3, PLXNA2, ARL13B, STC1, WNT3A, HES6,
ACVRL1, HEY1, GATA4, NRP2, HOXA6, PITX2, WLS, IRX2, CRB2, VANGL2, DNAI1, EPHA4, PKD2, DSP, HOXB9, BCOR, TDRD7, DOP1B, HOXA5, PTN, KDM2B, TLL1, NKX3-1

GO term: pattern specification process
Any developmental process that results in the creation of defined areas or spaces within an organism to which cells respond and eventually are instructed to differentiate.
Identifier: GO:0007389
Parent terms: is a multicellular organismal process; part of multicellular organism development
Child terms with annotated genes: regionalization (144); segment specification (7); axis specification (39); specification of symmetry (37); embryonic pattern specification (31); cell fate commitment involved in pattern specification (5); neural plate pattern specification (3); specification of axis polarity (4); pattern specification involved in metanephros development (3)
